Organism: Homo sapiens
Source: MSigDB 2026.2.Hs, GO biological process

Members (8):
- DKK1 (dickkopf Wnt signaling pathway inhibitor 1)
- FGF20 (fibroblast growth factor 20)
- GSK3B (glycogen synthase kinase 3 beta)
- SFRP1 (secreted frizzled related protein 1)
- SFRP2 (secreted frizzled related protein 2)
- SHH (sonic hedgehog signaling molecule)
- TIAM1 (TIAM Rac1 associated GEF 1)
- WNT3A (Wnt family member 3A)

Gene set: GOBP_REGULATION_OF_DOPAMINERGIC_NEURON_DIFFERENTIATION
regulation of dopaminergic neuron differentiation
Exact source: GO:1904338
